motor neuron migration (GO:0097475)
Caenorhabditis elegans, WormEnrichr library GO Biological Process AutoRIF

Set type: genes linked to the term through PubMed papers that mention both

Genes (49):
- alr-1 (Homeobox ARX homolog alr-1)
- arx-2 (Actin-related protein 2)
- ced-10 (Ras-related protein ced-10)
- daf-12 (Nuclear hormone receptor HR3;Nuclear hormone receptor family member daf-12)
- egl-43 (Zinc finger protein egl-43)
- egl-5 (Homeobox protein egl-5)
- enu-3.1 (ENhancer of Uncoordination)
- erm-1 (Moesin/ezrin/radixin homolog 1)
- exp-1 (Gamma-aminobutyric acid receptor exp-1)
- F46C5.9 (WD_REPEATS_REGION domain-containing protein)
- gsa-1 (Guanine nucleotide-binding protein G(s) subunit alpha)
- ham-1 (Stork-head box protein ham-1)
- ham-2 (Zinc finger protein ham-2)
- lin-11 (Protein lin-11)
- lin-12 (lin-12/Notch intracellular domain)
- mab-9 (T-box protein 12)
- max-1 (PH domain-containing protein)
- max-2 (Serine/threonine-protein kinase max-2;non-specific serine/threonine protein kinase)
- mig-15 (Serine/threonine-protein kinase mig-15)
- mig-2 (Ras-related C3 botulinum toxin substrate 1;Signal recognition particle protein)
- pak-1 (Serine/threonine-protein kinase pak-1)
- sax-3 (Protein sax-3)
- sem-4 (Spalt-like protein sem-4)
- spon-1 (Spondin-1)
- tba-1 (Tubulin alpha chain)
- tbb-2 (Tubulin beta-2 chain)
- tbx-2 (T-box protein 2)
- unc-115 (Actin-binding lim zn-finger protein limatin involved in axon guidance)
- unc-116 (Kinesin heavy chain)
- unc-31 (Calcium-dependent secretion activator)
- unc-33 (Amidohydrolase-related domain-containing protein;Protein unc-33)
- unc-34 (VASP tetramerization domain-containing protein;VASP_tetra domain-containing protein;WH1 domain-containing protein)
- unc-37 (Transcription factor unc-37)
- unc-4 (Homeobox protein unc-4)
- unc-40 (Netrin receptor unc-40)
- unc-44 (AO66 ankyrin;Ankyrin-2;Trans-sialidase;UNC-44;ZU5 domain-containing protein)
- unc-5 (Netrin receptor unc-5)
- unc-51 (Serine/threonine-protein kinase unc-51)
- unc-53 (Adapter protein unc-53;Calponin-homology (CH) domain-containing protein)
- unc-59 (Septin)
- unc-6 (Netrin unc-6)
- unc-61 (Septin;Septin-type G domain-containing protein)
- unc-71 (Disintegrin and metalloproteinase domain-containing protein unc-71)
- unc-73 (CRAL-TRIO domain-containing protein;DH domain-containing protein;Rho guanine nucleotide exchange factor 26;Triple functional domain protein)
- unc-76 (MitMem_reg domain-containing protein;UNC-76)
- unc-86 (Transcription factor unc-86)
- vab-2 (Ephrin RBD domain-containing protein)
- vab-8 (Kinesin-like protein vab-8)
- wve-1 (WH2 domain-containing protein;Wiskott-Aldrich syndrome protein family member)
